Organism: Homo sapiens
Source: Enrichr library Cancer Cell Line Encyclopedia
Set type: genes highly expressed in a cancer cell line relative to other lines
Resource: https://portals.broadinstitute.org/ccle/home

Genes (161):
ZNF549, XKR4, LOC100130458, TTPA, RAG2, CACNA2D4, LINC02909, VPREB1, DNMT3A, CREBBP, FGF9, MAP3K1, LDLRAD4, ANKS1B, PIK3CG, ATP2B2, CD19, KCNA6, LOC100507254, LRRC4, CCNJ, BLK, NLRP3, SLC26A9, AFF2,
TRAJ41, LOC100507049, ZNF792, PLEKHG4B, LRRC3B, TSIX, CMTM2, H4C6, OTOR, ZCCHC7, IL12RB2, NPY, IGHM, CLEC14A, IFNA8, CD72, FAM110D, GZMA, EPHA3, MYT1L, INSC, AMOT, FBXW7, IRX1, TAKR,
ERG, HNRNPH1, CEACAM21, HECW1, VPREB3, TLE4, TRAC, TCL1A, NKAIN4, WNT16, NRG3, ABHD17B, EBF1, MDGA2, ATP1A2, LOC100506983, UBE2I, LOC100505976, DOK3, CHST6, LOC641365, CYP7A1, SPAG6, EDEM1, TMEM131L,
DNTT, H2BC14, LOC100506972, SORBS1, TEC, HMHB1, TRAV27, ARL9, RAG1, MAGEL2, LOC100652798, DIPK1C, SNX22, ZFX, LOC441179, DRAXIN, FLI1, OR8B2, RNF175, SLC8A1, ARFGEF1, RORB, NIPSNAP3B, LOC641518, ZEB2,
MEF2C, CD96, HAR1A, TMEM121, H4C4, TERT, GLT1D1, YPEL1, BLNK, SLC22A16, SH2D4B, H3C7, HSF5, LOC286367, ITGA8, SLAMF1, SCARF1, CSMD1, E2F2, CLEC2D, ZC3H12D, PTCH1, CBFB, APBA1, MGC12916,
CCDC42, QRSL1, RBM12, IRAG2, LOC145663, HPS4, APBB1IP, KCNJ12, ST8SIA4, TOP2B, VANGL2, SRGAP2, NYNRIN, BEND4, H3C3, NELL1, LEF1, PTGER2, GZMK, SLC7A3, ADGRE3, MT1G, TCERG1L, VWCE, LINC00163,
ZNF423, TASL, DCHS2, CCDC81, PHACTR3, MMP11, LOC643529, CPA6, IGLL1, IL7R, ZIK1

Gene set: RCHACV HAEMATOPOIETIC AND LYMPHOID TISSUE
